nephrotic syndrome, type 22
Homo sapiens, GenCC gene-disease validity submissions

Identifier: MONDO:0030895

Genes (1):
- NOS1AP (nitric oxide synthase 1 adaptor protein): limited (autosomal recessive, Labcorp Genetics (formerly Invitae)) PMID:33523862; strong (autosomal recessive, PanelApp Australia) PMID:33523862
